hexosyltransferase activity
Drosophila melanogaster, Gene Ontology annotations

Catalysis of the transfer of a hexosyl group from one compound (donor) to another (acceptor).

Identifier: GO:0016758
Synonyms: transferase activity, transferring hexosyl groups
Parent terms: is a glycosyltransferase activity
Child terms with annotated genes: mannosyltransferase activity (20); 1,4-alpha-glucan branching enzyme activity (1); 4-alpha-glucanotransferase activity (2); oligosaccharyl transferase activity (2); 1,4-alpha-oligoglucan phosphorylase activity (1); acetylglucosaminyltransferase activity (17); acetylgalactosaminyltransferase activity (19); galactosyltransferase activity (27); fucosyltransferase activity (7); glucuronosyltransferase activity (26); glucosyltransferase activity (15)
Aspect: molecular function
Evidence codes: IEA electronic annotation

Genes annotated directly: enables, IEA (15):
CG30036, gny, Chs2, brn, xit, GalT1, Tps1, beta3GalTII, CG11357, Alg13, CG8673, CG8668, CG30037, CG3038, kkv

Further genes annotated to more specific terms (117):
AGBE, Alg1, Alg10, Alg11, Alg12, Alg2, Alg3, Alg9, alpha4GT1, alpha4GT2, Amyrel, beta4GalNAcTA, beta4GalNAcTB, beta4GalT7, botv, C1GalTA, CG10000, CG11149, CG11384, CG12715, CG12910, CG15483, CG15914, CG18558, CG2975,
CG2983, CG31139, CG3119, CG31776, CG31915, CG3253, CG33090, CG34056, CG34057, CG34451, CG34452, CG3655, CG6659, CG8708, CG9109, CG9171, CG9395, CG9485, Chpf, Chsy, Csgalnact, Dpm1, egh, Eogt, fng,
FucT6, FucTA, FucTB, FucTC, FucTD, Gba1a, Gba1b, GlcAT-I, GlcAT-P, GlcAT-S, GlcT, Glyp, Glys, Gyg, Mgat1, Mgat2, Mgat3, Mgat4a, Mgat4b, O-fut1, O-fut2, Pgant1, Pgant2, Pgant3, Pgant35A,
Pgant4, Pgant5, Pgant6, Pgant7, Pgant8, Pgant9, PIG-A, PIG-B, PIG-M, PIG-V, PIG-Z, Plod, rt, rumi, sotv, Stt3A, Stt3B, sxc, tgy, Tmtc1, Tmtc2, Tmtc3, Tmtc4, ttv, tw,
Uggt, Ugt301D1, Ugt302E1, Ugt302K1, Ugt303A1, Ugt35B1, Ugt35C1, Ugt35D1, Ugt35E1, Ugt36D1, Ugt36E1, Ugt36F1, Ugt49B1, Ugt49B2, Ugt49C1, Ugt50B3, wol
